neutrophil homeostasis
Danio rerio, ZFIN single-gene phenotypes, by affected structure or process

The process of regulating the proliferation and elimination of neutrophils such that the total number of neutrophils within a whole or part of an organism is stable over time in the absence of an outside stimulus.

Identifier: GO:0001780
Parent terms: is a leukocyte homeostasis; is a myeloid cell homeostasis
Aspect: biological process

Genes whose perturbation gives this phenotype (1):
- rac2 (Rac family small GTPase 2): (disrupted) WT + MO1-rac2 ZDB-PUB-111027-48
